# Signaling: calcium: calmodulin dependent

Organism: Caenorhabditis elegans
Source: WormCat

Genes (4):
- cat-6 (Protein kinase domain-containing protein)
- cmk-1 (Calcium/calmodulin-dependent protein kinase type 1)
- efk-1 (Eukaryotic elongation factor 2 kinase)
- unc-43 (Calcium/calmodulin-dependent protein kinase II association-domain domain-containing protein;Calcium/calmodulin-dependent protein kinase type II)
